reproductive system development
Arabidopsis thaliana, Gene Ontology annotations

The progression of the reproductive system over time from its formation to the mature structure. The reproductive system consists of the organs that function in reproduction.

Identifier: GO:0061458
Parent terms: is a system development
Child terms with annotated genes: reproductive structure development (1155)
Aspect: biological process
Further genes annotated only to more specific terms: 1154
Evidence codes: IBA biological aspect of ancestor

Genes annotated directly (3):
- AT3G62500 (F-box protein RMF): involved in, IBA
- AT5G36000 (F-box protein RMF): involved in, IBA
- RMF (reduced male fertility): involved in, IBA
